histone succinyltransferase activity
Mus musculus, Gene Ontology annotations

Catalysis of the reaction: succinyl-CoA + histone = CoA + succinyl-histone.

Identifier: GO:0106078
Parent terms: is a peptide N-succinyltransferase activity; is a histone modifying activity
Aspect: molecular function
Evidence codes: ISO sequence orthology; ISS sequence or structural similarity

Genes annotated directly (1):
- Kat2a (K(lysine) acetyltransferase 2A): enables, ISS; ISO
